GO term: negative regulation of clathrin-dependent endocytosis
Species: Macaca mulatta
Database: Gene Ontology annotations
Description: Any process that stops, prevents or reduces the frequency, rate or extent of clathrin-mediated endocytosis.
Identifier: GO:1900186
Synonyms: down regulation of clathrin coated pit-dependent endocytosis; down regulation of clathrin-dependent endocytosis; down regulation of clathrin-mediated endocytosis; down-regulation of clathrin coated pit-dependent endocytosis; down-regulation of clathrin-dependent endocytosis; down-regulation of clathrin-mediated endocytosis
Parent terms: is a negative regulation of receptor-mediated endocytosis; is a regulation of clathrin-dependent endocytosis
Regulates: negatively regulates clathrin-dependent endocytosis
Aspect: biological process
Evidence codes: IBA biological aspect of ancestor; IEA electronic annotation

Genes annotated directly (3):
- NEU3 (neuraminidase 3): involved in, IEA
- UBQLN2 (ubiquilin 2): involved in, IEA
- UNC119 (unc-119 lipid binding chaperone): involved in, IBA; IEA
